# PKCH

Organism: Homo sapiens
Source: KEA3, The Kinase Library library
Content: substrates predicted from peptide-array kinase motifs

Predicted substrates (956):
AATF, ABCB1, ABHD15, ABL1, ABL2, ABR, ACAP1, ACIN1, ADCY2, ADD1, ADD2, ADD3, ADGRA2, ADRA1A, ADRB1, ADRB2, AEBP2, AGAP2, AGAP3, AHNAK2, AHR, AKAP12, AKAP13, AKAP5, AKAP6,
AKAP9, ALKBH5, AMPH, ANKRD33B, ANXA2, APC, AQP9, ARFGEF2, ARHGAP10, ARHGAP11A, ARHGAP19, ARHGAP21, ARHGAP22, ARHGAP23, ARHGAP35, ARHGAP39, ARHGAP45, ARHGAP9, ARHGEF11, ARHGEF12, ARHGEF16, ARHGEF17, ARHGEF18, ARHGEF7, ARK2N,
ARL6IP4, ARPC5, ARRB1, ARX, ATF1, ATOSB, ATP1A1, ATP8B1, ATR, ATRX, AURKB, BAG6, BARD1, BCCIP, BCL11B, BCL2L11, BCL7C, BCORL1, BCR, BEST1, BICD1, BIRC6, BLNK, BLTP2, BLVRA,
BMI1, BMP2K, BMPER, BNC1, BNIP3, BOD1L1, BORCS6, BRCA1, BRD1, BTK, BUD23, C2CD2L, CABLES2, CACNA1B, CACNA1C, CACNG2, CAMSAP1, CAMSAP2, CAMSAP3, CAPN1, CAPN2, CARD9, CASKIN1, CASKIN2, CASP3,
CASP6, CASR, CBX3, CBX4, CCDC120, CCDC8, CCDC86, CCDC88B, CCNY, CCNYL1, CCT6A, CD74, CDC25A, CDC25B, CDC27, CDC42BPA, CDC42BPB, CDC7, CDCA2, CDCA8, CDK13, CDK16, CDK17, CDK18, CDKN1B,
CDR2L, CENPA, CENPC, CENPK, CEP128, CEP131, CEP170, CEP170B, CEP41, CFTR, CGNL1, CHD1, CHEK2, CHERP, CHKB, CHN2, CHRM1, CIC, CKAP2, CLCN1, CLCN2, CLCN3, CLINT1, CLK2, CLK3,
CLK4, CLOCK, CNP, COBLL1, COIL, COMMD3-BMI1, COPS7A, CORO1B, CPSF7, CREB1, CRYBG1, CTDSPL2, CTPS1, CWF19L2, CYB5B, CYP3A4, CYTH1, CYTH2, DAB2, DAPK1, DAPK3, DAXX, DCBLD1, DCLRE1C, DDA1,
DDX20, DDX39A, DDX3X, DDX56, DEF6, DENND1C, DENND3, DENND4C, DENND6A, DEPDC5, DES, DGAT1, DGKD, DGKG, DGKZ, DIAPH2, DLC1, DLG1, DLGAP1, DLGAP4, DMAP1, DMXL1, DNTTIP1, DNTTIP2, DOCK1,
DOCK5, DOCK6, DOCK7, DOCK8, DONSON, DOT1L, DPYSL2, DR1, DRD2, DSN1, DSP, DTL, DUOX1, DUSP11, DVL3, E2F1, EAPP, EDNRA, EFCAB14, EGFR, EI24, EIF2S2, EIF4B, ELFN1, EMSY,
EP300, EP400, EPB41L2, EPB41L4B, EPS8, EPS8L1, EPS8L2, ERBB2, ERN1, ESF1, ESPL1, ESR1, ESR2, ETHE1, F11R, F2R, F2RL1, FAM219A, FAM47A, FARP2, FBXW7, FEN1, FGF1, FGG, FHDC1,
FHOD1, FHOD3, FIGNL1, FMNL2, FMNL3, FNBP1, FOXG1, FOXJ2, FOXK1, FOXK2, FOXO1, FOXO3, FOXP1, FOXP3, FOXP4, FRMD4B, FRS2, FRYL, FSCN1, FTSJ3, FXYD1, GABRB1, GABRB3, GANAB, GAP43,
GAS2L1, GAS7, GATA1, GATA2, GATA3, GATA4, GATA6, GCM1, GEM, GHRL, GIPC1, GIT2, GJA1, GJD2, GLUL, GMIP, GMNN, GNA15, GNAI1, GNAI2, GNAI3, GNAT1, GNAT2, GNAT3, GNAZ,
GNS, GPATCH11, GPATCH2, GPATCH8, GPKOW, GPR15, GPRIN1, GRIA1, GRIK1, GRIN1, GRK4, GRK7, GRM7, GRN, GTF2I, GTSE1, H1-10, H1-4, H2AC18, H2AC19, H2AC20, H2AC21, H2AC6, H2AX, H2BC3,
HBP1, HDAC6, HECW1, HELLS, HEXIM1, HID1, HLA-A, HMGB1, HMGN1, HMGN5, HNRNPK, HNRNPL, HNRNPU, HOOK1, HOXA9, HPS3, HPS5, HPSE, HRH1, HSD17B11, HTT, ICAM3, IER2, IFI16, IGF2BP3,
IGFBP1, IGFBP3, IL16, IL1A, IL2RA, ILDR1, ILF3, ILK, INCENP, INF2, INO80C, INTS3, IQGAP3, IRAG1, IRAG2, IRF2BP2, IRF2BPL, IRS1, IRS2, JADE3, JAK1, JPH1, JUP, KCNH2, KCNJ16,
KCNJ8, KCNK12, KCNK3, KCNK9, KCNMB4, KCNN2, KCNQ2, KCNQ5, KCTD10, KCTD15, KDM1A, KDR, KIAA0930, KIAA1671, KIF1C, KIF20A, KIF23, KIF2A, KIF2C, KIF3A, KIF4A, KIFAP3, KIN, KIR3DL1, KIT,
KLF10, KMT2A, KNL1, KPNA3, KPNA6, KRAS, KRT18, KTN1, L1CAM, LAD1, LARP1, LARP4B, LATS2, LDB1, LEMD2, LHX3, LIMA1, LIMCH1, LIMK2, LIN28B, LLGL1, LLGL2, LMBRD2, LMF2, LPAR1,
LRFN4, LRP2, LTF, LUC7L2, LYST, MACF1, MAGI3, MAP1LC3A, MAP3K11, MAP3K2, MAP4K1, MAP4K2, MAP4K3, MAP4K4, MAP7, MAPKAP1, MARCKS, MARCKSL1, MARK2, MBP, MCF2L, MCM2, MCM4, MCU, MDC1,
MDFI, MELK, MEPCE, MEX3C, MIDEAS, MINK1, MISP3, MITF, MKI67, MKNK2, MLF2, MLLT3, MMP14, MOB3A, MORC3, MPRIP, MRE11, MSH6, MSX2, MTCL1, MTCL2, MTF2, MTMR10, MTUS1, MVD,
MYBPC3, MYCT1, MYD88, MYL9, MYO10, MYO18A, MYO1E, MYO1F, MYO3A, MYO7B, MYO9B, MYOD1, MYOF, NAB2, NADK, NAV1, NCAPD2, NCAPD3, NCAPH, NCF1, NCF4, NCK1, NCK2, NCKAP5, NCOR2,
NDE1, NDUFS4, NECTIN4, NEDD4L, NELFE, NEO1, NEXN, NF1, NF2, NFATC1, NFATC4, NFIC, NFKB2, NGFR, NHERF1, NHS, NHSL1, NHSL3, NIFK, NKTR, NKX3-1, NLGN4X, NLRP3, NOLC1, NOP2,
NOP56, NOP58, NOPCHAP1, NOS3, NOX5, NPHP4, NPM1, NR2F6, NRDC, NRF1, NRGN, NSD1, NSD2, NSMCE4A, NUCKS1, NUFIP2, NUMA1, NUMB, NUMBL, NUP133, NUP98, NUSAP1, OGFR, ORAI1, OSBPL10,
OSBPL11, OSBPL1A, OSBPL3, OSBPL9, OTUD4, OXR1, P2RY2, PA2G4, PABIR1, PABIR2, PABPC1, PABPC1L2A, PABPC1L2B, PABPC3, PABPC4, PACS2, PACSIN2, PAK3, PAK4, PALLD, PALS2, PARP10, PARP4, PCF11, PCM1,
PDCD4, PDE11A, PDE3A, PDE3B, PDE4A, PDE4B, PDE4C, PDE4D, PDGFRA, PDXDC1, PEBP1, PEG3, PELI1, PER1, PFKFB2, PFKM, PFKP, PGBD3, PHACTR2, PHACTR3, PHACTR4, PHC2, PHF2, PHF3, PHF6,
PHIP, PHLDB1, PIGB, PIK3AP1, PIKFYVE, PIM1, PIMREG, PIN1, PIP5K1A, PIP5K1C, PITPNB, PKD2, PKP1, PKP3, PKP4, PLCB3, PLCG2, PLCH1, PLCL1, PLCL2, PLD1, PLEC, PLEK, PLEK2, PLEKHA3,
PLEKHA5, PLEKHA6, PLEKHG3, PLEKHN1, PLEKHO1, PLK1, PLPP7, PLXNB1, PML, PNPO, POLR3D, POM121C, POU5F1, PPARGC1A, PPHLN1, PPIL4, PPIP5K2, PPM1H, PPP1CA, PPP1R10, PPP1R12A, PPP1R12B, PPP1R12C, PPP1R13L, PPP1R16B,
PPP1R3G, PPP1R8, PPP2R5A, PPP2R5D, PREX1, PRICKLE3, PRKD1, PRKD2, PRKDC, PRM2, PRP4K, PRPF38B, PRPF40A, PRRC2A, PRRC2C, PSEN1, PTDSS1, PTGDR2, PTK2, PTPN11, PTPN12, PTPN14, PTPN22, PTPN5, PTPN6,
PTPRA, PTPRB, PTPRU, PXN, PYGB, PYGO2, RAB25, RAB40C, RACGAP1, RAD17, RAD54B, RALA, RALB, RALBP1, RALGAPB, RANBP2, RANGAP1, RAP1B, RAP1GAP, RAP1GAP2, RAPGEF2, RAPGEF6, RAPH1, RARA, RASAL2,
RASAL3, RASGRP1, RASGRP2, RASGRP3, RASSF1, RBBP6, RBL2, RBM12, RBM15, RBM15B, RBM17, RBM25, RBM28, RBM34, RBM39, RBM8A, REEP3, REPS1, REV3L, RGPD1, RGPD2, RGPD3, RGPD4, RGPD5, RGPD6,
RGPD8, RGS10, RGS18, RHBDF1, RICTOR, RIF1, RIPOR2, RIPOR3, RND3, RNF111, RNF123, RNF213, RNF217, RNF40, RNMT, ROCK2, RPL15, RPL28, RPL4, RPP38, RPRD1B, RPS27, RPS27L, RPS6, RPS6KB2,
RPS7, RPTOR, RRAD, RREB1, RSBN1, RSL1D1, RSRC1, RUNDC3A, S1PR1, S1PR4, SACK1H, SAMSN1, SASH3, SBSPON, SCAF1, SCAF11, SCN5A, SCN7A, SELL, SEPTIN2, SEPTIN9, SERF2, SETD1A, SETD2, SF1,
SF3B1, SGCB, SH2B1, SH3PXD2A, SH3RF1, SHC1, SHISA2, SHROOM3, SLA, SLC12A5, SLC14A2, SLC18A2, SLC18B1, SLC39A7, SLC45A4, SLC66A2, SLC8B1, SLC9A1, SLC9A3, SLC9A5, SLTM, SLX9, SMARCC1, SMCHD1, SNAI2,
SON, SOX9, SP100, SPATS2L, SPECC1, SPECC1L, SPN, SPNS1, SPTBN1, SRC, SRF, SRGAP2, SRRM1, SRRM2, SRSF1, SRSF10, SRSF2, SRSF3, SRSF4, SRSF6, SRSF7, SRSF8, SSRP1, SSTR5, STAR,
STK11IP, STK38, STK38L, STK39, STON2, STX7, SUN1, SUPT16H, SVIL, SYNE2, SYNE4, SYNPO2, SYT6, SYTL1, SYTL2, TACC1, TACC2, TACC3, TACSTD2, TAF15, TAF2, TANC1, TAOK2, TAPT1, TASOR,
TBC1D10B, TBC1D4, TCEAL1, TCF20, TCF3, TERT, TFAP2A, TFEB, TGFB1I1, TGM2, THRAP3, THSD1, TICRR, TIMELESS, TJP1, TKFC, TMEM169, TMEM238, TNFRSF1A, TNIK, TNNI3, TNRC6B, TNRC6C, TOPBP1, TOPORS,
TOR4A, TP53, TP53RK, TPPP, TPX2, TRA2A, TRA2B, TRIM17, TRIM2, TRIM3, TRIP12, TRMO, TRMT11, TROAP, TRPA1, TRPC1, TRPC6, TRPM4, TRPM8, TRPS1, TRPV1, TRPV6, TSC22D4, TSLIG3A, TSN,
TTF1, TTK, TTN, TUSC2, TWIST1, U2SURP, UBASH3B, UBE2O, UBR5, UCKL1, UFD1, UNC45A, UNK, USP1, USP13, USP35, USP54, UTP20, VANGL1, VDR, VHL, VPS13D, VRK1, VTN, WDR11,
WDR13, WDR20, WDR37, WDR62, WIPF2, WNK4, YBX3, YWHAB, YWHAG, YWHAZ, ZBTB44, ZC3H11A, ZC3H11B, ZC3H13, ZC3HAV1, ZCCHC17, ZFC3H1, ZFP36L1, ZFYVE26, ZIC1, ZIC2, ZIC5, ZMYM4, ZNF148, ZNF407,
ZNF592, ZNF609, ZNF638, ZNF687, ZNF830, ZZZ3
